# glycine decarboxylation via glycine cleavage system

Organism: Macaca mulatta
Source: Gene Ontology annotations
Aspect: biological process
Evidence codes: IBA biological aspect of ancestor; IEA electronic annotation

The chemical reactions and pathways resulting in the breakdown of glycine by oxidative cleavage to carbon dioxide, ammonia, and a methylene group, mediated by enzymes of the glycine cleavage complex.

Genes annotated directly (3):
- GCSH (glycine cleavage system protein H): involved in, IEA; IBA
- GLDC (glycine decarboxylase): involved in, IBA
- AMT (aminomethyltransferase): involved in, IBA; IEA

Identifier: GO:0019464
Parent terms: is a glycine catabolic process
